# protein localization to kinetochore

Organism: Sus scrofa
Source: Gene Ontology annotations
Aspect: biological process
Evidence codes: IBA biological aspect of ancestor; IEA electronic annotation; ISS sequence or structural similarity

Any process in which a protein is transported to, or maintained at, the kinetochore.

Genes annotated directly (4):
- SPDL1 (spindle apparatus coiled-coil protein 1): involved in, IEA; IBA
- MTBP (MDM2 binding protein): involved in, IBA
- AURKB (aurora kinase B): involved in, ISS
- ZWILCH (zwilch kinetochore protein): involved in, IBA; IEA

Genes annotated directly: involved in, IEA (5):
- BUB3 (BUB3 mitotic checkpoint protein)
- CDK1 (cyclin dependent kinase 1)
- ZW10 (zw10 kinetochore protein)
- KNL1 (kinetochore scaffold 1)
- IK (IK cytokine)

Identifier: GO:0034501
Synonyms: protein localisation to kinetochore
Parent terms: is a protein localization to chromosome, centromeric region; is a protein localization to condensed chromosome
